Organism: Mus musculus
Source: miEAA, GO Annotations indirect mature

microRNAs (1):
- mmu-miR-1894-5p

microRNA set: negative regulation of glial cell-derived neurotrophic factor receptor signaling pathway involved in ureteric bud formation (GO:2000734)
